Organism: Macaca mulatta
Source: Gene Ontology annotations
Aspect: molecular function
Evidence codes: IBA biological aspect of ancestor; IEA electronic annotation

Genes annotated directly (1):
- YWHAE (tyrosine 3-monooxygenase/tryptophan 5-monooxygenase activation protein epsilon): enables, IBA; IEA

Genes annotated directly: enables, IEA (5):
YWHAB, YWHAZ, NEDD4, SFN, PIN1

Further genes annotated to more specific terms (5):
- SCAF4 (SR-related CTD associated factor 4)
- LEO1 (RNA polymerase-associated protein LEO1)
- RTF1 (RTF1 homolog, Paf1/RNA polymerase II complex component)
- PCIF1 (phosphorylated CTD interacting factor 1)
- SCAF8 (SR-related CTD associated factor 8)

GO term: phosphoserine residue binding
Binding to a phosphorylated serine residue within a protein.
Identifier: GO:0050815
Parent terms: is a protein phosphorylated amino acid binding
Child terms with annotated genes: RNA polymerase II C-terminal domain phosphoserine binding (5)
